# Gtdc1

Organism: Mus musculus
Source: miEAA, miRTarBase mature

microRNAs (3):
mmu-miR-15a-5p, mmu-miR-340-5p, mmu-miR-9-5p
